regulation of T cell proliferation
Homo sapiens, Harmonizome dataset GO Biological Process Annotations 2025

Any process that modulates the frequency, rate or extent of T cell proliferation. (Gene Ontology, GO_0042129)

Link: http://amigo.geneontology.org/amigo/term/GO:0042129
Set type: biological process
Association: gene-biological process associations from curated gene annotations
Measurement: association by literature curation

Genes (84):
AIF1, ANXA1, BTLA, CCDC88B, CCL19, CCL5, CD1D, CD209, CD274, CD276, CD28, CD3E, CD40LG, CD46, CD6, CD70, CD80, CD86, CEBPB, CLCF1, CR1, DLG5, FOXP3, GLMN, GPNMB,
HLA-DMB, HLA-DPA1, HLA-DRB1, HLA-DRB3, HLA-E, HLA-G, IDO1, IL10, IL12B, IL15, IL1B, IL21, IL23A, IL23R, IL27, IL4, IL4I1, IL6, IL6ST, JAK2, LEP, LGALS3, LILRB1, LILRB2, LILRB4,
NCK1, NCK2, NCKAP1L, NR5A2, PDCD1LG2, PLA2G2A, PLA2G2D, PLA2G2F, PLA2G5, PPP1R9B, PPY, PTPN11, PTPRC, RIPK3, RIPOR2, SDC4, SFTPD, SLC7A1, TFRC, TINAGL1, TNFRSF13C, TNFRSF14, TNFRSF1B, TNFRSF21, TNFSF18,
TNFSF4, TNFSF8, TNFSF9, TYK2, VCAM1, VSIG4, VTCN1, ZP3, ZP4
